Organism: Rattus norvegicus
Source: Alliance of Genome Resources disease annotations
Evidence codes: IEA electronic annotation

Associated genes (1):
- Prpf8 (pre-mRNA processing factor 8): implicated via orthology, IEA based on PRPF8 (Hsa), Prp8 (Dme), Prpf8 (Mmu), prp-8 (Cel)

Disease: retinitis pigmentosa 13
A retinitis pigmentosa that has material basis in mutations in the PRPF8 gene on chromosome 17p13.3.
Identifier: DOID:0110403
Synonyms: PRPF8-RELATED CONDITION; PRPF8-RELATED DISORDER; RP13
Parent terms: is a autosomal dominant disease; is a retinitis pigmentosa
